Apoptosis suppressors, FerrDb: gene and evidence
Organism: Homo sapiens
Each line gives the evidence, then the gene.

GOBP: negative regulation of apoptotic process [GLI3 inhibits Apoptosis; go] -> GLI3
GOBP: negative regulation of apoptotic process [AXL inhibits Apoptosis; go] -> AXL
GOBP: negative regulation of apoptotic process [ZNF268 inhibits Apoptosis; go] -> ZNF268
GOBP: negative regulation of apoptotic process [TXNDC5 inhibits Apoptosis; go] -> TXNDC5
GOBP: negative regulation of apoptotic process [HIGD2A inhibits Apoptosis; go] -> HIGD2A
GOBP: negative regulation of apoptotic process [SMAD3 inhibits Apoptosis; go] -> SMAD3
GOBP: negative regulation of apoptotic process [EDN1 inhibits Apoptosis; go] -> EDN1
GOBP: negative regulation of apoptotic process [CARD16 inhibits Apoptosis; go] -> CARD16
GOBP: negative regulation of apoptotic process [BAG5 inhibits Apoptosis; go] -> BAG5
GOBP: negative regulation of apoptotic process [DRAXIN inhibits Apoptosis; go] -> DRAXIN
GOBP: negative regulation of apoptotic process [PARL inhibits Apoptosis; go] -> PARL
GOBP: negative regulation of apoptotic process [NQO1 inhibits Apoptosis; go] -> NQO1
GOBP: negative regulation of apoptotic process [FOXP1 inhibits Apoptosis; go] -> FOXP1
GOBP: negative regulation of apoptotic process [ITCH inhibits Apoptosis; go] -> ITCH
GOBP: negative regulation of apoptotic process [HIPK2 inhibits Apoptosis; go] -> HIPK2
GOBP: negative regulation of apoptotic process [FMN2 inhibits Apoptosis; go] -> FMN2
GOBP: negative regulation of apoptotic process [NUP62 inhibits Apoptosis; go] -> NUP62
GOBP: negative regulation of apoptotic process [RELA inhibits Apoptosis; go] -> RELA
GOBP: negative regulation of apoptotic process [LYPD3 inhibits Apoptosis; go] -> LYPD3
GOBP: negative regulation of apoptotic process [BDKRB2 inhibits Apoptosis; go] -> BDKRB2
GOBP: negative regulation of apoptotic process [WDR73 inhibits Apoptosis; go] -> WDR73
GOBP: negative regulation of apoptotic process [MT3 inhibits Apoptosis; go] -> MT3
GOBP: negative regulation of apoptotic process [BECN1 inhibits Apoptosis; go] -> BECN1
GOBP: negative regulation of apoptotic process [IL6 inhibits Apoptosis; go] -> IL6
GOBP: negative regulation of apoptotic process [NOS3 inhibits Apoptosis; go] -> NOS3
